microRNA set: GO0006921 cellular component disassembly involved in apoptotic process
Species: Homo sapiens
Database: miEAA, miRWalk GO mature

microRNAs (108):
hsa-let-7a-5p hsa-let-7b-5p hsa-let-7c-5p hsa-let-7e-5p hsa-let-7f-2-3p hsa-let-7f-5p hsa-let-7g-5p hsa-miR-1-3p hsa-miR-100-5p hsa-miR-101-3p hsa-miR-103a-3p hsa-miR-106b-5p hsa-miR-122-5p hsa-miR-1226-3p hsa-miR-1228-3p hsa-miR-1229-3p hsa-miR-1236-3p hsa-miR-124-3p hsa-miR-125b-5p hsa-miR-128-3p hsa-miR-1296-5p hsa-miR-1301-3p hsa-miR-132-3p hsa-miR-135a-5p hsa-miR-135b-5p
hsa-miR-138-5p hsa-miR-141-3p hsa-miR-145-5p hsa-miR-146a-5p hsa-miR-148a-3p hsa-miR-148b-3p hsa-miR-149-5p hsa-miR-155-5p hsa-miR-15b-5p hsa-miR-16-5p hsa-miR-17-3p hsa-miR-17-5p hsa-miR-181a-5p hsa-miR-181b-5p hsa-miR-181d-5p hsa-miR-186-5p hsa-miR-18a-3p hsa-miR-18a-5p hsa-miR-191-5p hsa-miR-192-5p hsa-miR-193a-3p hsa-miR-193b-3p hsa-miR-196a-5p hsa-miR-19b-1-5p hsa-miR-200a-3p
hsa-miR-200c-3p hsa-miR-203a-3p hsa-miR-204-5p hsa-miR-21-5p hsa-miR-210-3p hsa-miR-212-3p hsa-miR-214-3p hsa-miR-215-5p hsa-miR-22-3p hsa-miR-221-3p hsa-miR-222-3p hsa-miR-24-3p hsa-miR-25-3p hsa-miR-26b-5p hsa-miR-27a-3p hsa-miR-296-3p hsa-miR-29a-3p hsa-miR-30a-5p hsa-miR-30c-5p hsa-miR-30d-5p hsa-miR-3187-3p hsa-miR-320a-3p hsa-miR-324-3p hsa-miR-324-5p hsa-miR-328-3p
hsa-miR-331-3p hsa-miR-335-5p hsa-miR-33a-5p hsa-miR-340-5p hsa-miR-346 hsa-miR-34a-5p hsa-miR-34c-5p hsa-miR-3605-3p hsa-miR-373-3p hsa-miR-374a-5p hsa-miR-375-3p hsa-miR-421 hsa-miR-423-3p hsa-miR-423-5p hsa-miR-448 hsa-miR-455-3p hsa-miR-484 hsa-miR-500a-3p hsa-miR-532-3p hsa-miR-548b-3p hsa-miR-584-5p hsa-miR-615-3p hsa-miR-652-3p hsa-miR-7-5p hsa-miR-744-5p
hsa-miR-766-3p hsa-miR-769-3p hsa-miR-877-3p hsa-miR-9-5p hsa-miR-92a-3p hsa-miR-93-3p hsa-miR-93-5p hsa-miR-98-5p
